Organism: Homo sapiens
Source: TransmiR v3, ChIP-seq

Level 2: binding at a promoter supported by high-throughput data (2):
- hsa-mir-4461
- hsa-mir-4485

Transcription factor: HOXA11 (homeobox A11)
